Gene list: WRNIP1 (part 1 of 4)
Species: Homo sapiens
Database: Harmonizome dataset ENCODE Transcription Factor Targets
Description: Werner helicase interacting protein 1. Werner's syndrome is a rare autosomal recessive disorder characterized by accelerated aging that is caused by defects in the Werner syndrome ATP-dependent helicase gene (WRN). The protein encoded by this gene interacts with the exonuclease-containing N-terminal portion of the Werner protein. This protein has a ubiquitin-binding zinc-finger domain in the N-terminus, an ATPase domain, and two leucine zipper motifs in the C-terminus. It has sequence similarity to replication factor C family proteins and is conserved from E. coli to human. This protein likely accumulates at sites of DNA damage by interacting with polyubiquinated proteins and also binds to DNA polymerase delta and increases the initiation frequency of DNA polymerase delta-mediated DNA synthesis. This protein also interacts with nucleoporins at nuclear pore complexes. Two transcript variants encoding different isoforms have been isolated for this gene. [provided by RefSeq, Jul 2012] (NCBI Entrez Gene Database, 56897)
Link: http://www.ncbi.nlm.nih.gov/gene/56897
Set type: transcription factor
Association: target gene-transcription factor associations by binding of transcription factor near transcription start site of gene
Measurement: transcription factor DNA-binding by ChIP-seq

Genes (10896):
TESK2, IGDCC4, PARP1, LRRCC1, SYNGR3, SHOC2, SGCA, CD44, LOC148413, IL6ST, AMOT, GLUL, SNAPC5, SERPINI1, ARHGEF1, PPCDC, PRL, EPHA6, ICOSLG, SORL1, STK10, MLKL, LILRB4, TRAPPC6A, C6orf62,
RAB7A, RAB30, PLA2G4E, GINS2, MORF4L2, SGSM3, APOB, RP2, MRPS26, CFLAR, RNPEP, UBTD2, SETD4, OTUB1, F5, NLRC5, MFSD1, SUB1, STAU2, AKAP8, TPD52L2, SNORD105B, FIG4, MTHFS, CCDC7,
ARID3A, WDR73, HHAT, SLITRK1, LRRC20, EPB41, MSL1, DCUN1D3, STK38, CNR2, HEXIM2, MIR301B, NUCLEOLIN, COX16, ASH1L, FABP5, KATNIP, DNAJC21, TERF1, SNORD56B, IRAG2, RNF19A, TCN2, SEC61G, CNOT1,
EDA2R, PCGF6, MITD1, HEXB, ABCF2, CDC34, LAD1, HLTF, TMEM256, TUBGCP6, ASH2L, PCOTH, TTC9C, CTSZ, GRINA, METTL13, MYNN, TMEM170A, ARHGEF18, PCBP2, EML6, SIDT1, PARVG, OAZ3, FGFBP3,
PSMC5, MTF2, C5AR1, NUDT2, CAPRIN1, NPM2, HSFY1P1, RHOH, SUMF1, EPB41L5, MYO9A, TIMM10, SLC38A10, WDR81, H3C10, MIR4453HG, AKR1A1, CNOT6L, YIPF6, APOC1, SCLT1, TMX3, HSF1, TBC1D4, NOL4,
CHL1, BUB3, IFT122, STAM, SNORD104, VDR, PPP1R15B, CRELD1, WDR7, NEK5, PLA2G12A, TMEM8B, SEH1L, TWF1, ADRA2A, MED13, NUBP1, KDM1A, PGAP6, POLR1C, PES1, SMPD1, MINDY2, MRPL52, RGS1,
TMEM9B, JAK2, MYG1, TOR2A, RANBP6, PSCA, KLHL11, PABIR1, EPDR1, AK4, GGT7, MDH1B, NCOA7, RNF138P1, MIR3936HG, TOLLIP, MIR632, TUBD1, C3orf62, SNORD1A, SNORD17, TMEM209, CDPF1, SLC25A14, TMEM259,
PLEKHO2, TYMP, SF3B2, DUT, ATXN10, NUDT13, CBX3P2, GADD45B, LGALS1, TIMM21, CDC26, MYCBP, UBE2N, SSBP1, CCDC18, TNFSF13, PGS1, TMEM120B, TIFA, SLC25A16, ALG14, MIX23, IQGAP2, DNAAF19, VCPIP1,
TTC1, HMGA1, CUL9, LOC100506314, GALM, SCAF4, ATG7, UBAC2-AS1, NUDT5, PPIB, ICAM3, HSPA9, NACC1, ABL1, PEDS1-UBE2V1, IL2RB, KIAA0232, ARL6IP1, FASTKD3, HYCC2, MTERF2, CTIF, HOMER2, RIF1, HINT1,
PFAS, KIAA0040, RBMXL1, PCDHGA12, BSPRY, CIMAP1B, TP53BP1, CAMSAP2, TMEM106C, MSANTD4, RRS1, ACKR3, LIN7C, CEP112, PIGP, GARS1, N4BP2L2, PLAAT4, PNRC1, NSUN3, LIMD1, PGAP1, SDR39U1, C17orf100, UBA1,
ASB6, COQ4, CXCR4, ATP6V1E1, XYLB, COG8, EIF2D, NAP1L1, DDX19A, POP4, TESC, FLAD1, ENKUR, ZCWPW1, ARF4, M6PR, EIF6, LRRC3C, RNF43, SLC44A2, ABCF3, RSPH3, SEC61A2, CTNNBL1, MAP3K12,
PECR, EIF4EBP2, OPN5, CLUHP3, EBAG9, TCHP, PRKAB2, C2orf15, TXNL4A, EXOSC3, C11orf65, MIR378D2, LASP1, ADGRE5, PWP1, FGD2, TRAF4, NECTIN1, REST, EXOC1, P2RY14, LOC643770, NR1H3, PRMT2IP, TAGLN2,
TUBE1, TUBB6, SRP54, COQ3, TRIM59, CCDC141, TRMO, CRYZ, DHX37, ELOC, GAS2, BECN1, LYRM4, JMJD4, SNRNP70, NUDT15, FBXO31, MED7, TTLL1, MRPS22, DNAI2, GUSBP1, MDN1, ALDOC, ARL14EP,
SRGAP1, NDUFC2, SNORD36B, ERBIN, CIAO2B, KLF9, ACTMAP, MTO1, PUSL1, KIF6, PATL1, GFOD2, PHRF1, SAMD12-AS1, VSIR, DUSP15, CIRBP, PPCS, MIR27A, LSR, RARS2, MIR504, CTSC, PCK2, SOAT1,
MIR641, HIGD2A, AAR2, SLC35F6, ELOVL1, PSMA6, GSTK1, RPS3, WASHC2A, MRPL37, THG1L, RMP64, PCTP, SLC16A13, FGR, DNAJB13, MTG2, CUL7, NELFCD, LOC100133286, CLPX, TEN1, LOC148696, C7orf25, MIR762,
MSANTD2, NIPA1, CREBRF, CHST12, BLOC1S5, RYBP, TRAM2, TUT7, GPR150, METTL14, MRPS35, APOO, DNAJC14, B3GNT2, ARHGAP19-SLIT1, HRAS, MKLN1, FMNL2, UBA2, IFNA6, METTL5, LIG3, STRBP, NHLRC2, LOC645513,
RRN3P1, ISOC2, ABCA15P, WNK1, ABCA7, ACTG1, MIAT, MTMR1, YIPF3, MRPL33, TINF2, RB1, COX20, TOB2, TAF7, TARBP1, ATP2A3, DYNLT2B, EHMT1, GFI1B, OSBPL3, DLL4, SNORA60, NIPBL, AUNIP,
CCT5, SELL, LINC00239, LONP1, SC5D, GGNBP2, PCMTD1, IDS, MIR210HG, CMPK2, BORCS6, PDLIM5, PSD4, UBE2A, SEPHS1, PEX11A, CPNE3, MAU2, TBP, COPS5, TMEM164, TMEM127, TIPIN, LINC00619, MBLAC1,
MIR154, TBCE, CCSAP, FRS3, AAK1, SEMA3G, NUDT19, COA4, SOCS5, HYAL4, WNT10A, PTCD3, BPHL, YDJC, CABYR, AGBL2, RNF10, DOCK2, PUM1, HDAC8, MID1IP1, RAD51B, KLC3, DHX33, METTL2A,
H4C16, TAX1BP1, UBE4B, SMPDL3A, DGKD, ATAD3A, COPZ1, SMAD1, UBR3, SUOX, PKN3, NFKBIL1, TMBIM1, ATG12, MIR3678, SPATA6L, RFFL, PIK3IP1, ZCCHC8, UTP25, NOP9, MIA2, SNORD6, MIR4434, TRAK1,
MIR4437, ZBTB41, LOC641367, ITPR3, RPIA, DPH6, ADGRG5, DIP2A, LYL1, KPNA3, UBALD1, OAS3, SAP130, MIR4491, JKAMP, EXTL3, ERMP1, CGRRF1, GRK6, WRN, TATDN2, CFAP119, AP1S1, OTUD4, ERICH5,
SLAIN2, KRTAP5-10, TTLL5, OGDH, ZER1, TMEM230, UBA6, LAMTOR3, EPHA3, TMED8, ZBTB40, AP5S1, DHRSX, ZFAT-AS1, EIF4E, HLA-DQA1, PCYT2, CCNB2, GEM, NAA50, RNF32-DT, AKT1, MAP4K2, TCF12, NR2C2AP,
MIR212, TMEM116, MUC17, AP2S1, ASAP1, EGOT, GPER1, NUSAP1, EIF2S1, RPRD1A, SLC22A15, GABPB1, KMT2A, AIG1, EMC10, TYK2, TCFL5, GADD45G, RPL21P28, THADA, RAC1, GBA1, RBM14-RBM4, TRERF1, TRIM56,
LRRC32, MIR3150A, RER1, WDHD1, TMEM185B, SHLD1, PATZ1, STN1, CYBA, KANSL1L, FAM219B, IER5, ALG1, SLC35D3, PTRH2, ARMC10, TMEM217, ARRDC3, SNX19, NUDCD3, MORC2, LINC00460, CD86, POLR3F, ERG28,
AQR, RHOT1, SNORD55, NRSN2, TRPM7, HIRA, DYNLT2, RREB1, ARHGAP18, PPP1R2, OGFOD1, SNORD110, ERICH6, SCP2, RRAS, SLC25A10, REV3L, TBC1D8, CYCS, PUM2, RPS27A, SPATA18, MYO18A, WDR4, STEEP1,
SPIDR, RPF1, SYS1-DBNDD2, CTSB, HACL2, HNF1B, CH25H, SHPK, MELTF, SPECC1, ANKRD13C-DT, SDHC, RANGAP1, AUTS2, RPP30, CFAP126, FAM86DP, KCTD13, SEPTIN9, MIR4708, BSG, TMEM43, PFKFB4, NDUFA6, PTDSS2,
RFTN1, ITGA10, DAZAP2, CDK16, OST4, HNRNPA0, CRCP, GAB1, SLC4A1AP, FAM177A1, ALG8, ARFIP2, USP28, SNORD49B, COG5, MIR4659A, TMEM260, MARCHF2, SNORD15A, SLC5A3, INTS15, LOC153684, SAXO6, GGCX, CCNG1,
MIR4453, C14orf93, SPAG5, KISS1R, DGKA, FBXO16, UTP4, MARCKSL1, PLEKHM2, RAP1GDS1, ATXN7L1, GPR19, HSPA4L, CCDC184, SLC35D1, SNRNP200, SNORD82, PTPN1, TMEM82, ENO1, MIR4716, MAGIX, TMEM92, GUCY1A1, GNG5,
CHRM1, VPS26A, TTC17, NBPF15, TAF6, CD320, ENPP4, RFXANK, GSK3B, EPS15L1, PEX3, HSPBP1, MPI, NCBP3, S1PR4, BRI3BP, CTNND1, CLK4, MEAK7, ARL6IP5, C1orf174, CAMK1D, XPO5, VLDLR, RBKS,
CCDC57, MIR1207, TIMM17A, TOMM34, LOC652276, ST8SIA1, TES, MPG, CARMN, PLEKHA8P1, TOR1B, ZBBX, TECPR1, NRN1L, KANK2, MIR155HG, MUTYH, RGMB, DDX6, TMEM97, POLR2H, ALDH16A1, TMCO1, MCRIP2, PMM1,
DDX51, PEX16, AFG2B, LARGE1, ADCY3, SCFD1, C19orf73, TMCC2, FNDC5, ARMH1, STK11, PHACTR4, RNF40, NR3C1, EIF4G1, COPA, KHDC4, FAM47E, SERPINB9, RSL1D1, ANKRD13C, UNC93B1, EDC3, NAA80, NCF2,
STXBP6, IFI27L2, PON2, RPS6KC1, SNORA52, NSMCE4A, NID1, DDIT4L, RPS6KB2, C9orf85, ISG20, EIF4E2, BTN3A2, TCAF1, VKORC1, CHAF1A, EGFEM1P, TXNL1, JOSD1, ATP5MK, TLR5, HMGN1, TBC1D14, RWDD4, SDHB,
ITGAX, ZDHHC6, XRN1, PDZD9, STXBP4, PXMP4, SUPT3H, STAP2, CCDC28B, KMT2C, TEX264, MIR4312, BET1, ACACA, SLC6A20, MAZ, DQX1, MIR3131, FYCO1, PTCD1, CHCHD2, TNFRSF13C, ELOVL6, MBD3, LOC284009,
CCDC85C, TIPE1, MTA1, ZBTB37, MFF, KEAP1, PAK2, FAM13B, NLRP1, FURIN, CCT6A, PPP4C, INPP5D, HBS1L, MIR3143, HELLS, FBXO33, MAML3, SSB, PHAX, DLAT, ALDH7A1, TBC1D22A, OPA1, SLC35D4,
PUS7, COL1A1, SNORA74A, SLC25A35, SLC26A6, MIGA1, CTU2, SLC25A39, SLC39A6, ST6GALNAC4, LARP6, MS4A8, ENSA, GNAT1, MUC13, LOC339807, RCC1, ACAP2, SMYD3, ILDR1, CMAHP, PARS2, IL1RAP, CD47, LCORL,
ILRUN, CAB39L, FYRD1, CUEDC2, CLASRP, KAT7, CDC20B, MIR491, EIF4EBP1, NFYA, GRAMD1A, ADGRB3, CPNE8, C11orf58, CBY2, BCL2L11, GTF2E2, RAB31, TOB1, CCDC191, LMAN2L, TIMM13, MAGED1, IFT70A, COPS3,
PABPN1, MRPS33, MTERF3, ZBTB7B, ARMCX5, ASF1B, XRCC5, C8G, CHSY1, ITPRID2, HUS1, PIP5K1B, DCBLD2, DNPEP, ITM2A, THAP12, TRAF1, HYI, PIBF1, DEAF1, USP51, CASP2, ARL10, MGC72080, GATAD2B,
DRG1, ABRACL, CALR3, BSCL2, POU2F1, PPP6R1, LOC100506746, DDX31, KIAA1143, JAGN1, DTNBP1, BTLA, AMD1, SRPK2, ENTPD4, UBL5, TOMM20L, CENPS-CORT, FFAR1, MCM10, SPSB3, STK40, NSL1, TTC13, TBC1D10A,
BUB1, SLC35A5, LOC100131347, TBC1D25, TBL2, DANCR, PAN3-AS1, MIR4646, ANKRD31, MIR4285, CR2, C3orf38, PAQR7, TMEM243, SH3BGRL3, HECW1, TRPS1, GOLM2, EIF4G3, MRPL27, NRN1, LOC728730, ATP10D, PPP3R1, STIM1,
TTI1, RNPC3, HAGH, C12orf75, UGT2A3, ACYP1, RNF123, MRPL38, MEGF8, GMEB1, SRXN1, CNPPD1, ZBTB6, ELAVL3, MIR4298, OR2A14, MKNK2, MTPN, KLC4, MAP2K3, FBXL17, ALKBH7, TSPAN12, CHST7, MDH2,
NCF4, BRCA1, PMAIP1, PCCB, PPIE, NPY1R, ERAL1, LOC284080, IFT38, NUP62, SUGCT, MAT2A, KCTD8, UFL1, CFP, FIBP, ANKRD27, NPDC1, UQCC6, OCEL1, SNORD88B, CCT6A3P, GNB2, SNX6, NUMB,
MAGOHB, LRRC23, VEGFA, GLTP, SIAH1, SLC23A3, MIR548Z, GAB2, DEMA1, IFT57, VMAC, PSMA4, MIR4674, PHF11, C18orf54, YWHAE, TSSC4, SPG21, ANKMY1, KCTD6, DNAJC5, UBE2I, OGFOD2, IFNA2, TMEM229B,
IQCB1, METTL16, SERTAD1, ATP5F1B, POLRMT, FAS, XPC, CHURC1, ENTPD3-AS1, SNORD88C, WDR87, MRPL48, PLEKHG7, NDUFAF1, SIVA1, POLR3E, PMM2, TXNDC15, PDS5A, OCSTAMP, STARD4, FBXO36, CAPZB, USP21, LCAT,
SPPL2A, KATNB1, COMMD3-BMI1, ACTRT3, VOPP1, MON1B, TAMALIN, ALDH9A1, LAMB3, TMEM95, MRPS11, FBXO6, WDR5, EVI5L, E2F2, NRG2, SMCR8, SOCS4, MINDY3, FBXW4, MED4, SETD6, JRK, CATSPERZ, MED16,
NT5C2, BRD1, INKA1, INKA2, AREL1, PDIA6, STRIP1, PNPLA3, LOC100507634, LCMT1, SLC6A9, GSS, BCAR3, TREML2, SIRPA, MICOS10, SLC35E1, CBLB, FAM241A, TNFRSF11B, PWWP2A, TNPO2, MCM6, QRSL1, NCOA4,
TPP1, CRYBG1, ACSL3, RBBP8, BCAP29, LINC01600, DPP4, PTPN18, MCOLN1, NDUFA10, PRDM10, LCA5L, HMGCL, FBL, MIR132, TLN1, MAB21L1, BATF3, SUPV3L1, SOWAHC, SLC25A36, SLC10A7, RBM14, CHST13, EXOSC5,
AFF3, KRTCAP2, USP32, MYDGF, WDPCP, TMCO6, CCR5, HOXB2, SOX18, TMX2, SLC9A9, GSTO2, MCPH1, MIR200C, CLN5, ACER3, TRIM11, LARP1B, HMX3, AIFM2, ITFG1, TNKS2, DNAAF9, LCP2, GRIK4,
CFL1, OLA1, PDGFRA, SLC66A3, CCM2, RNF146, C16orf86, ORMDL3, PIMREG, EMC7, VPS4A, TMA7, TMEM167B, FBXO5, PGP, TSHR, DAPK2, SETMAR, CDC42EP4, NOL10, UIMC1, CNTD1, MYD88, ASCC1, LOC339803,
KRTAP6-1, DHRS12, LTA4H, IFNGR2, B3GLCT, LOC113230, MFN1, RNASE6, GNAI3, NUP107, FAM120AOS, MIR92A1, C20orf96, TMEM131L, SMYD2, PDHA1, RAP1A, RPS19, ZDBF2, SCEL, LYPLA1, RPS23, CTDNEP1, LOC100134868, TESPA1,
FLJ33534, TUBA1B, CASP8AP2, STK25, DGUOK, ARHGEF38, LOC729609, IFNAR1, TP53BP2, C1QL4, COX7C, PROSER3, SLCO5A1, GBA1LP, CREBZF, NUP85, MED20, TERC, TMEM160, ADSL, CCDC137, MIR4736, SLC71A1, FLJ37201, FCGR2A,
EIF1B, RAD51L3-RFFL, MAT2B, TRAF3IP2, STK17B, APOBEC3B, IKZF1, SLAMF1, TAF9B, TBL1X, TMTC3, PHYHIPL, TSEN34, GAR1, SLC16A1, MTFR1, PHIP, TP73, MAIP1, RASSF4, ATP6V0B, NFATC2IP, MIER1, TMA16, MESP1,
HSPG2, TTC19, TMEM42, GPR137C, KIF11, FAS-AS1, MC1R, AP1AR, PREP, TMEM41A, LIMS1, KIFBP, BIN2, PXK, DUSP28, EFCAB7, EID1, LRRFIP2, H4C8, NOL8, LAMTOR2, ECE1, EXOC4, PLEKHH3, INTS13,
ZCCHC4, AHNAK2, MEA1, PLAAT2, TRIB3, TRIP10, TPX2, RPS29, AHSA1, NAA35, ZCCHC17, ELK4, FNDC3B, HEATR5B, C19orf47, CDC7, DNAJB6, IRF5, ERBB2, INO80B, DHX30, EFTUD2, PLD3, SDHD, RAD51C,
ANKRD13D, ELOVL5, OPTN, TRDMT1, GPR63, GMNN, VPS36, RPL37A, RAPGEF5, ZDHHC21, RBM12, CCT7, AURKAIP1, RAB1B, GPX1, BAHD1, PIGX, PURB, LRRC1, ARL8B, FGF7, TM9SF4, HADH, DNAJC15, ZBTB39,
POFUT1, GALK2, FABP3, FKBP11, UBE2L3, PAG1, SLC25A12, ALDH4A1, CDC50A, OVCA2, HMGCS1, SIRT7, INO80E, PDGFRB, FUT4, SLFN13, MGC16275, EXTL2, TIAL1, SRSF2, AIDA, CHD2, APOBEC3D, MRPL13, COX6B1,
PDCL, C15orf61, MAN2A1, ERCC1, SLC25A4, DBIL5P, NIPSNAP3B, CCAR1, NIPAL1, KRTAP20-1, ITM2B, LOC145783, FNTA, MRPS31, MB21D2, ECHDC1, EVC, SUGP1, SAR1B, ST7-AS1, KIF22, GADD45A, HVCN1, CCDC169, SNORA37,
INAVA, RSBN1, CLASP1, ATP5PB, FAM111A, GMPPB, BTG2, SNAI1, RPS26, DTX4, CDC123, NOL6, PIERCE1, KIF14, IFT46, PLPP3, CDK2AP1, MIR4469, ANKRD28, PSMC1, PACS1, GCLC, FCRL4, TMEM156, RASSF2,
TIMM10B, ACTR10, DHTKD1, PDE6D, LOC100289511, CYBC1, DTX1, MMS22L, TASP1, SLC35A2, PCBP1, TNFAIP8L2-SCNM1, SIT1, UBE3D, H4C3, ZDHHC24, THNSL1, GET3, C3AR1, CFL1P1, LRR1, CTPS1, LMO2, NOB1, PALS2,
CNOT3, TRIM24, PELI1, DYNC2I2, ADA, C1R, EEF1A1, MIR449C, SNORA11B, CENPK, POLR2C, H2BC17, HIGD2B, PKN1, RAB1A, ABCD2, MVB12A, MIR1227, ARPP19, SCARNA17, BRMS1, TRMT10B, PPP3CA, MVP, AKAP11,
CYP4V2, WDR74, SLC7A1, PLD4, XYLT2, RPF2, UBR4, THAP2, NPFF, LAS1L, TGS1, KIAA1191, RGS10, SNX9, SLFN11, ACHE, IL10, ARL16, PORCN, NMI, ESYT2, LRRC47, SS18L2, JAK3, C9orf163,
SOD2, HCG18, RAB40C, EBI3, MIR4513, FAM76A, MIR3975, UMODL1-AS1, LOC646626, UROS, KLHL8, SNHG10, ACOX3, TRAPPC5, WASHC5, FCHSD2, NPTN, SACM1L, COXFA4, TMBIM4, SLC25A44, INTS6, TRIM8, GBE1, CRIP3,
HDAC7, LOC100132352, SOAT2, KIAA1958, ELP4, CLTRN, SNX5, MOB1B, HSD17B10, DDX20, NFATC1, PKD2L2, RNF114, ARSG, PANX1, SNX10, DONSON, ESCO1, TAF1D, OR5B21, MTX2, TRIM4, LOC727710, LARS1, PPM1N,
TIMM17B, KDM5A, TIGIT, FRMD6-AS1, COMMD9, KIF27, GPR137B, LOC100129083, SNORA11, NCOR2, CAAP1, TMPRSS7, EPG5, ENPP2, GRM8, MTFR1L, FZR1, SMOC1, SYNGR2, PEX1, MGRN1, POMT2, TMEM135, MYL12A, SLC33A2,
CPS1-IT1, NRADDP, CHRNA6, LOC440028, RASSF6, SCN5A, PARK7, PAWR, ECHDC2, LGMN, RNGTT, GMPS, BORCS5, C1QTNF6, STPG1, PPP1R35, SKA2, NUDT7, PLEKHA8, BTBD6, LEO1, COX15, LRRC4C, ADPRH, CDK2AP2,
VMA21, OSCP1, SNORD36A, RPS25, EEF1E1, PTAR1, FHIP2B, SHARPIN, PSMD12, CAMLG, ASIC1, FLJ30679, TYROBP, ASF1A, HENMT1, PRORP, IMPDH2, MIR17HG, GMFB, SOD1, UBAC2, LBR, SNORD4B, NSD2, NEDD1,
SNORA71D, TMEM138, STAMBP, BBS1, MYL6, TMEM64, METTL23, MIR2277, DENND1A, CNN2, CECR3, NDFIP2, TRAPPC2B, CBLN3, NPM1, EEIG1, OR2T1, TBCK, SNORA8, SLC35F5, TBC1D20, CFAP91, C12orf71, MAGEH1, RBM34,
MT1DP, PGBD1, MTURN, ATPAF2, METTL25, XKR9, ANKRD11, PRR7, FAM76B, TONSL, BCL2L2, BORCS8-MEF2B, P2RY11, DUSP18, LOC100506713, MAGOH, AP3M2, BCDIN3D, SLF2, TMEM168, PIK3CD, SNHG29, EPB41L4A, RAP2A, HDLBP,
TRIB2, MIR1324, LINC01816, USP6NL, ATP6V0E2, ITGA3, DENND4B, MED18, GIMAP2, UBE2S, SNORA64, SMAP1, ATP6AP2, LOC100507557, LRRC8A, SFXN4, ARL8A, ENTPD6, HTT-AS, WDR26, ELF3, PAPOLA, ADISSP, DCPH1, RNF11,
MBD4, WDR43, FNDC3A, RPL36AL, APOL2, SLC38A6, B3GALT6, SPG11, PABIR3, METTL22, DRG2, MZT2A, NOP16, POGLUT3, VCF1, MIR20A, ANAPC2, UNC80, AURKB, ARFRP1, FGFR1OP2, FBXL3, NUP43, PRKAG1, MIR658,
FEM1C, GH2, DIMT1, SENP5, SNORA50C, RTN4RL2, DRAM1, DDIT3, NPRL2, HMG20B, TFRC, DELE1, PCNA, STX18, RETREG2, G2E3, COQ9, SLC2A4, CCR10, SLC68A1, MIR1229, SLC35B2, SELENOS, USP10, AZI2,
FBH1, PHOSPHO2, NFE2L2, RBM17, TMEM238, LYN, ENOX1, NDUFB4, FIRRM, FXYD3, CTSH, MIR4784, MIR320B1, MAPK14, CIPC, GRK2, ACAT2, FUNDC1, SNORA5B, PAM, ING5, POLB, GAK, EDEM3, TRAPPC9,
MSI2, SOX12, SEC31A, CYP4F12, GPX7, LCE3A, FHIP1B, FYB2, SFRP4, CLCF1, SPAG9, CDK11A, NDST2, NME3, DENND6B, CHMP1A, TMEM255A, P3H4, CXCR3, ARHGAP5-AS1, GRN, FBXO24, RFX3, H2AC4, MORN1,
UROD, LOC151174, MVD, SIKE1, HKDC1, VPS50, ARF6, RNASEH2A, C2CD3, H2BC4, ETV3, KATNAL1, MZT1, LPAR5, TULP2, BAX, RBM10, DCP1A, SMARCD2, LRIG3, CCDC107, PAIP2B, DSCC1, TMUB1, RSAD1,
KMT2D, ASB16-AS1, HCLS1, USP12, TARS2, LRRTM3, MYBBP1A, ARRDC1-AS1, MYO5C, SLC16A5, PJVK, FKBP2, KLHDC9, EPC2, UHRF1, UBQLN1, AP1B1, ADD1, SLC25A3, KAT8, MRPL39, CENPF, THAP1, CHST11, DSE,
TUSC2, ANKRD13B, H2AC6, DRC8, TMED9, PON3, ENDOV, CORO1C, SLC1A3, PFDN4, HP1BP3, RPA1, MIR4420, REEP3, CYS1, MBTPS1, HDGFL2, LINC00265, MRPL11, SUCLA2, LOC100129931, TTPAL, RASSF3, VPS37B, FOXRED1,
IL17RA, TIGD2, GCA, ARMC7, HPGDS, MED21, WDR3, CPO, NDUFS7, PGAP2, ISCA2, IFT70B, DLGAP5, NDUFS5, LNPK, PLCL1, TMED10, GTF3C6, KPNA1, MIR1292, H3C8, COL3A1, MARCHF8, DDX25, ATP6AP1,
ITGB3, SMIM15, TFAM, IRAK1, NFKBIA, PSMD13, AGMAT, FBXL20, KANK1, MIR7-3, CREB1, PAF1, KIAA0825, RRN3, DSCR9, MIR210, C20orf204, ERLIN1, PLA2G4A, UBN1, NIT1, PRR13, SBF1, TTLL11, NIP7,
SNORD19, LOC648987, DORIP1, GALNT14, CHIC1, HERPUD2, S100A6, NCALD, GRIPAP1, TAPT1, SAE1, SYP, DUSP5, NEURL2, BKGD, DNAJC1, ORC1, STARD3, MCM8, HPS4, CNPY4, SLC16A3, STAT5A, SAMD13, RAB43,
TMEM31, CERS4, ZC3H3, EMSY, CYP27B1, INPP1, HIPK1, CCNT1, BICDL3P, SCGB1C1, DDIAS, CIAPIN1, ULK2, LOC286367, MIR141, LYPLAL1, AMPD3, LTB4R2, CEP68, LAMP2, SPHK2, NSUN4, MIR3158-2, GSPT1, TPRA1,
KCNJ2, KLHL22, CARD11, TIMM44, FANCG, VPS37A, MTMR9LP, NIPA2, SECISBP2L, GMIP, CFDP1, CLIP2, DHDDS, EDN2, SELENOT, FOXA3, TFPT, MEGF9, ABCB4, OR2T2, HARBI1, HOTAIRM1, HNRNPUL2, CFAP184, ALDH5A1,
FBXL5, EED, GTF2H5, METTL17, TSC22D4, DRC12, CHMP4B, WDR89, SLC30A6, EPB41L4A-AS1, RAB4B-EGLN2, SYNJ1, MIR3925, CEP95, SLC9A3-OT1, BTBD3, SLC27A4, BIRC3, BFAR, PIP5K1A, GAA, OR13C9, CATSPER3, ATXN7L2, DPH2,
RBM22, CCNE2, B4GALT7, NFATC4, POLR2K, YME1L1, FAM193B, H6PD, EIF4EBP3, FKBP1A, ODC1, EXOSC10, CEMIP2, TREX1, HMGB2, LOC100506178, QSER1, STXBP3, NUDT22, DCAF16, BOP1, ARK2N, SRP19, MUS81, MOSMO,
HNRNPD, RBMX, KCTD3, TRAPPC10, HSPA2, TBX6, SLCO3A1, DPCD, PQBP1, EZR, NASP, LARP4, MIR320A, PDCL3, FERRY3, ZFP36, CCDC73, MICU1, PLS3, CP, CFAP210, NAF1, AKAP17A, PLEKHB2, TBK1,
SAPCD2, SETDB2, MCEE, SNORD50B, DYRK2, SPC24, GAPVD1, DIS3L2, LHPP, PIK3R3, USP35, RHPN1, BTN3A1, BLOC1S3, FKBP8, SP3, TRAPPC11, MIR1206, SLC49A3, PSMG4, EXOSC6, CHST2, CAMK2D, SFXN1, RSU1,
KDM4D, PEF1, CMC1, RNF24, LOC286059, EMC3, NTMT1, SLC39A14, RASSF1, RRP1, SIRAL1, FHIP1A, ATP7A, RTCA, KCNH4, ANKRD44, DYNC1H1, SOWAHD, MIRLET7F1, GMCL1, BID, PVT1, FBXL6, IL2RA, ANKRD40,
HDAC2, TNNI1, RBBP5, CENPI, UCKL1-AS1, PPP6C, MIR4322, IFIH1, MIR4678, CACFD1, STARD7, ANP32A-IT1, TSR2, PEX19, PAICS, TMEM143, SWI5, MTRES1, SLC35F1, ACYP2, PMS1, ADAM19, SNX17, APOOL, DHX15,
GPR156, APPL2, BANK1, FSD1, SUPT16H, RTCB, CCL3, DOCK4, SRP68, RNF139, PRKCQ, TENT2, DMWD, GOLPH3L, PLCXD2, SCFD2, C15orf40, PER1, LIM2, CD59, ODF2L, TOR1AIP1, TUBG2, LIAT1, CMTR2,
RILPL2, RAB11FIP1, COG4, RNF7, LOC100506844, MBLAC2, PIK3R2, SLC41A2, MOCS2, REEP2, XPO6, SNORD4A, LOC285847, BZW1, TAF1C, S100PBP, MIR21, EXOC6B, RSPH9, MRPS23, BCL7C, IFT88, SEMA4C, ARHGAP31, DHX35,
HDHD2, FHIP2A, P3H1, SKA1, EID2, YWHAH, CHMP1B, DLX2, RAF1, SH3GLB2, HPS3, TBC1D31, MIR614, TRMT2B, CCDC171, MALAT1, CEP55, CHMP7, SF3B1, TSEN54, COPS4, CEP295, CEP350, MAP3K6, TRABD2A,
KIF21B, RPE, NAA40, AAA1, ORAI1, PPIG, COX7A2, HOXB5, UBE2W, MPHOSPH10, MRNIP, ZDHHC16, USP19, OSGEPL1, ABCA17P, NICN1, MIR1307, FLYWCH1, CD68, LOC440117, ENKD1, PHKA2, BCL2L14, H2AC8, GALNT18,
SNORD45A, POLD3, MTMR6, TMED4, WBP1, EMC2, SLC7A14, TMEM39B, NUDT1, RPS10-NUDT3, LOH12CR2, LYAR, MLLT11, AP1M1, CHD7, SEC13, PSMD5, MIR1908, METTL15, FAM162A, DNAJC10, IKZF2, CCT6A2P, CREB3L4, TMEM205,
LOC339593, KCNN3, PIEZO2, PCBD2, SLC31A1, MUC1, NEU3, PNP, TMEM94, SLC9A5, NIPAL2, PLCB1, RFT1, SP110, THEMIS2, HIBADH, MMAA, TOP1MT, STC2, APOBEC3H, KIF9, CADM2, MKS1, C14orf119, LGALS14,
ESPL1, LOC283194, TMSB4X, UGP2, EYA3, ILKAP, FOXRED2, AKIRIN1, RRAD, NEURL4, PSAT1, PPIA, TEX261, PAQR4, PEX2, NOLC1, ETV7, DCAF13, CDHR1, NSMAF, ETFRF1, DDX49, PMF1, SCIMP, IFNA8,
LINC02716, GSDME, MIR1248, TLX3, SNORA48, PNPO, MAML1, VTRNA1-2, RABEPK, POLR2J3, UHRF2, CHRNA2, DUS1L, DCAF1, TSPAN31, MKNK1, TRMT61A, PHF12, IGSF3, TM6SF1, SPIN3, SPATS2, MINPP1, SLC25A20, PLD6,
DYNLL2, RELT, ZC3H18, SH2B2, GDF11, PYM1, NR1I2, MPV17, EFNA4, UBALD2, SYT7, HSPA8, CHPF, FDPS, PHTF2, RRP8, SNHG8, PFN4, TOMM40, ATG4B, SLX4, BCS1L, CLIC4, SPATA7, CHORDC1,
RMND1, PGGT1B, RELB, CAT, SLC12A6, VPS41, HM13, SDAD1, ADAT1, ANTKMT, CBX4, LITAF, MLLT10, TRAF6, ZC3H14, GUSBP5, PRIM2, CIB1, C1orf220, CEPT1, ARCN1, MPZL3, CEP170, LRRC8C, HMGN4,
KCTD5, PSMA2, CORO1B, RNF19B, PPP2R5D, SVIP, SNX15, FAF1, RNASEL, NIF3L1, RNF181, TENT4A, TTC28-AS1, SNORA6, DHX34, MATCAP1, ARHGAP12, MIR26A2, LHX2, TMOD3, DEGS1, H2AC25, RFWD3, HAPLN3, AGGF1,
PRIM1, NFKB2, PRPF19, ANKFY1, ALKBH2, DAP, HELB, ULK4, NUDT9, IFT140, BMAL2, MIR4500HG, NUP37, PIAS3, CFAP206, HYPK, DPY30, CA11, PCBP1-AS1, TMEM273, CFAP61, ARF1, TRIR, UBE2R2, IRAK2,
CFAP77, TRIM62, DOHH, GDPD1, MAK16, NDUFB5, WDFY2, CEP135, NCAPG, SUPT5H, SIRT1, PYGB, SLC7A7, LOC100268168, PA2G4, XRCC3, METTL25B, CD46, GFM2, CDK9, UPF2, ANKRD30BL, C9orf40, SLC39A10, AMER1,
SPOCK2, SLIRP, MIR3960, ADAT2, HERC6, CRYM, TRIQK, SNRPC, CUL3, NDUFA11, LAMTOR1, FDX1, CMSS1, SENP3, CTH, LOC100379224, PYROXD2, KCTD21, CTDSP1, PPM1J, SDHAF1, MGAT4A, ACSL4, HNF1A-AS1, PHF23,
NOSIP, IRAK3, INSR, L3MBTL4, FAM110A, NACA, RCCD1, FLNA, DNAJB4, CDCA2, UMODL1, ZCCHC9, SPEN-AS1, TRIM68, SLC35C1, IFT56, FANCL, TNIP2, E2F5, MYO19, GGA2, SLC25A33, FHIT, CCDC102B, THOC2,
UQCC2, NAA60, TIMM29, CST9, DOCK9, NETO2, CEP192, TMEM161B, DNAJC28, PPP1R12B, MRM3, BNIP3L, ECT2, TMEM60, CEP63, TLCD3A, SUGT1, MIR4727, TMPO, RND1, GINM1, ATP6V1B2, TRANK1, LOC256880, RWDD2A,
H2AC21, UBQLN4, TIMP1, RFX7, VILL, GCSAM, FBXO28, LYRM9, ADCK2, ADAM28, CLDND2, RNF185, AIFM1, PCGF3, APEH, SH3GLB1, LIMD2, SEMA5B, RFX5, RASL11A, AAMDC, PRP4K, SSRP1, AOPEP, MTNAP1,
LMOD3, PSIP1, CCNQ, PHF2, FKBP10, SLC7A6, DISP1, KIF26B, WRNIP1, SRP9, RUFY2, SNAP23, GABRB1, FKBPL, PALB2, NFKBIZ, C1GALT1C1, ROCK2, KLKP1, H4C12, MIR4792, UFD1, NAXE, RHEB, SUV39H2,
SH2D3C, SEMA4D, TRAP1, DNAJC11, CIITA, BTF3P11, EEF2, UBOX5, FOSL2, P2RY8, NDUFB11, SERPINB5, ETHE1, LINC00324, KCNMB2, SPECC1L, SERGEF, PDHX, KIF16B, ACSF3, NHSL1-AS1, PTP4A1, MYOF, GNG3, KHDC1L,
BRD10, RIPK2, KIAA1328, RNF121, B2M, VWC2, EXOSC9, DDX17, EXOSC4, COXFA4L2, EID2B, TRMT13, RPL13A, SNORA13, NME2, RPL3, CERS5, GNG10, KNTC1, ETF1, GUCY2D, MAGT1, STOML1, SETD9, NAA15,
RCOR1, KLC2, FLT3LG, CEP152, GOLT1B, POP7, NRBF2, MRPS14, SAXO2, BEND3, KCNQ5, MIR623, PRR14, COG7, SP4, IFI44, LOC100505666, KRABD3, SNORD51, EARS2, ACAD9, ANKRD12, C22orf23, RNASEH1, MIR4801,
ABHD17C, NACC2, CD2AP, TMEM214, RABGAP1L, DTD1, GPATCH4, E2F7, SETD3, BCAT2, ZDHHC2, SV2A, ZC3H6, HNRNPUL2-BSCL2, MAD2L1, MAFG, CEP89, NEK4, EIF3E, LCOR, TOP6BL, EPHB1, SLC38A12, TYW5, GNG2,
ABCE1, STXBP2, FKBP5, MIR15B, RNF187, GTPBP2, SSR4, MID1, IVD, WDR83OS, LMAN2, SMC4, MATCAP2, RTEL1, LINC00229, EEF1AKMT1, ABTB2, UBR2, CCDC88C, FZD1, BHLHE41, ERCC5, PRKAR1A, FAF2, GFOD1
